Organism: Homo sapiens
Source: ChEA3 tissue library, hematopoietic
Content: genes co-expressed with the factor in samples of this tissue

Co-expressed genes (300):
RP11-101E5.2, FAM74A3, HECTD3, BP-2171C21.6, OR8T1P, TBCAP3, RPLP0P1, RP11-1394O16.1, RP11-214O14.1, MRPS10P2, RARRES2P3, LHX6, RP11-365D23.4, RPL21P65, HSD17B1P1, ZMYND12, FAT1P1, GFRA3, RP11-866E20.1, EIF4BP2, RP11-507F16.1, SIGLEC29P, RP11-69M1.1, CYP3A54P, RP11-25D10.1,
AP000350.8, RP11-684B2.5, MRPS6P4, RP11-57B24.2, RP3-354J5.3, AC008746.9, OR5M2P, PDLIM1P2, ADCY5, CCDC70, RP4-675G8.3, ATP6V0CP1, HSPD1P8, CTC-559E9.9, GRAMD4P1, RBM22P1, RP11-15E1.4, MRPL42P3, RP11-140K17.2, KRT18P56, OR4B1, TCHHL1, OR56A3, VTI1BP3, KRT18P68,
RIPPLY1, CALR3, KCNA3, HMGN2P10, AC004987.10, RP11-552E4.2, RP11-731D1.1, CPB1, ADAT3, RP1-229K20.8, RP3-393E18.3, VN1R8P, TULP3P1, PRAMEF34P, BET1P1, CAMK2A, OR10R2, APOBEC4, GPR142, MORN5, TSSK1A, RNF133, RAD23BP3, OR13Z3P, OR4B2P,
PIEZO1P2, RP11-511I11.2, RP5-1065J22.2, SIGLEC15, OR7G3, GJA5, SUMO2P13, RNASE9, RP11-71B7.1, RPEP4, TMEM177, DYNLL1P1, FAM124B, AC005307.3, CTC-559E9.12, RP11-1319K7.1, RP11-195E2.2, KCNJ18, AP000593.5, IGLVIV-65, RP11-642D6.1, FRMPD2B, FXYD6P2, ZNF695, AC093162.3,
LYLDT1, ABC14-864958H18.2, ENPP7, AC012306.2, RP11-253M7.3, ABCF2P1, SSX11P, RP11-12A20.10, RP5-1119A7.11, AC109631.1, ABC7-481722F1.1, GLYCAM1, PHLDB1, AC010240.3, RP11-272G22.3, RPL23AP56, B3GNT8, OR2L9P, UPRT, ESX1, METTL17, RP11-448N11.2, MED7, CCDC63, RP11-343B22.2,
SLC25A3P2, ANOS1, RP11-697E2.10, RP11-903H12.5, RP11-339B21.8, LINC03124, AC004824.1, AC004824.2, POTEM, IFNWP9, MAP1LC3P, RP11-583F2.6, PLA2G4A, MTND4LP24, PIK3CB, OR4F14P, SDR16C6P, ZNF436, LRRC37A12P, AC098826.5, RP11-1281K21.1, MCHR1, RPL7L1P9, TSSK6, RP11-359I18.1,
BBX, RP11-42O15.2, SMARCE1P4, GTF2IP22, RP11-294O2.1, RP11-458I7.1, MTND4LP14, GSC2, ARMC8P1, RP11-546B8.1, H2AC9P, TRIM5, RNLS, U47924.6, RSL24D1P11, RP11-217F16.1, RP11-646I19.1, RP11-603B24.2, DLC1, RPS18P1, RP11-648M2.1, CCNHP1, RNASE4, RP11-142C4.5, HIBADH,
F10, WRAP53, RP11-735A19.3, BP-2168N6.1, PRYP4, MYO1H, TPD52L3, OR7D1P, RP11-162O12.1, HELT, TPM3P3, SPDYE19P, NDUFB11P1, RP3-425C14.7, OR7E4P, KIF18BP1, RP11-570J4.2, OR11G1P, SLC67A1-AS, RP11-480G7.3, ANKK1, OR5W1P, RP3-358H7.1, MAGEA11, SOAT2,
CCDC51, CTC-461H2.2, PSCA, AC016734.2, AC074338.4, NCAN, VN1R7P, ANKRD34A, DCLK1, CHCHD2P7, TXNRD3, ACTN4P1, OR4A42P, EEA1, TAFA3, PPP1R1A, OR5D17P, RP11-626I20.2, AP1B1P2, LONRF2P1, PRRG4, DYNC1I2, RP11-290L1.7, XKRX, C1GALT1P1,
TOMM22P4, RP11-431K24.2, AC098614.3, SIM1, CICP20, CCIN, SAMD1, RP11-29O6.2, SLC25A15P3, JMJD4, OR4A5, AC006483.5, HAUS1P1, RP11-131J4.12, MAP6D1, PRPS1L1, GLDCP1, SSX2, RP11-8J9.5, RP11-297K7.1, RP11-322D14.1, AP000350.6, SSX9P, OR4A10P, BNIP3P4,
RP11-810O3.2, RP11-169K17.2, TRAV8-6, SSX6P, PARP4P3, SHCBP1, RP11-365O16.1, RP11-77K12.7, AC006335.11, PRYP3, BNIP3P39, MAP1LC3B, TCEA1P1, NLRP13, MLX, PPP2R1B, NSMCE1, GIP, ACTBP6, RP11-19J3.5, TIMM8AP1, FCER1A, MGAT5, PPP3R2, ATP5F1EP1,
RPSAP7, RP1-95L4.2, LEO1, ATP8B3, OR4A41P, CHURC1-FNTB, AC013439.4, RNF183, RP11-651J20.1, MYPN, TMEM191A, UNC119B, PRKAG2, IP6K3, RPL23AP25, SKOR2, HNRNPA1P27, VN1R21P, H2BC8, HYLS1, MBL2, POLL, RP11-454H13.1, LRRC37A14P, SLC68A2P

Transcription factor: ZNF473 (zinc finger protein 473)
